neuromuscular process controlling posture
Macaca mulatta, Gene Ontology annotations

Any process in which an organism voluntarily modulates its posture, the alignment of its anatomical parts.

Identifier: GO:0050884
Synonyms: regulation of posture
Parent terms: is a neuromuscular process
Child terms with annotated genes: proprioception (1)
Aspect: biological process
Evidence codes: IEA electronic annotation

Genes annotated directly (1):
- CNTNAP1 (contactin associated protein 1): involved in, IEA

Further genes annotated to more specific terms (1):
- TMEM150C (transmembrane protein 150C)
